PMC8519939-41525 2021 248 MOESM5 ESM.xlsx-GCNP SHH UP EARLY V1 UP-Ensemble Gene ID
Homo sapiens, Enrichr library Rummagene signatures

Study: PMC8519939
Set type: gene sets mined from supplementary tables of open-access papers
Resource: https://rummagene.com/

Labelled up (177):
ABCB10, ADAMTS1, ADCY6, AFF4, ANKRD13C, ANLN, ARHGAP8, ARHGEF1, ARL5A, ATF1, ATL2, AURKA, AURKB, AZIN1, BCKDHA, BEX4, CCNJ, CD276, CD2BP2, CD55, CDC23, CHEK1, CHURC1-FNTB, CKS2, CLCN6,
CLIP4, CNOT2, COX7B, CR2, CSF1, CYP2C18, CYP2C19, CYP2C9, DARS1, DCAF1, DCPS, DHFR, DHFR2, DHODH, DIO1, DNAJC3, DOLPP1, E2F3, E2F8, ELOVL2, EPB41L4B, FAM220A, FAM220BP, FBXO45, FCGRT,
FEN1, FIP1L1, FNBP4, FNTB, FOSL1, FOXK1, FTSJ3, GGPS1, GNL3, GPATCH2, GTF2H1, HDGFL1, HMGCL, ICAM5, INTS7, IRF5, IRF6, JMJD8, KBTBD7, KCNJ4, KIAA2013, KIF1A, KIF1B, KIF4A, KIF4B,
KIFC1, KRT26, KRTAP6-1, KRTAP6-2, KRTAP6-3, LARP7, LATS1, LBR, LOXL2, LUC7L2, LUC7L3, MAN1A1, MAPK14, MATR3, MBL2, MBTD1, MCM10, MCM5, MCM6, MLLT10, MPDZ, MRE11, MRPL50, MRPL9, MSH6,
MT4, MTA1, MYB, MYT1L, NABP1, NAP1L1, NCAM2, NEK9, NR0B1, NTHL1, NUP107, NVL, OVGP1, OXNAD1, OXSM, PARG, PDS5B, PHTF2, PLCG2, POLA2, PPP1CB, PRC1, PRMT9, PUM2, RBBP6,
RBM39, RC3H2, REG1A, REG1B, RETN, RGCC, RHPN2, RHPN2P1, RIMKLB, RLIM, RNF103, RPL39L, RRM1, RUNX1T1, RYK, SDC3, SEC62, SEH1L, SGO1, SHC1, SHE, SLC23A2, SLC27A1, SLC35E1, SMC2,
SNAPC2, SOX10, SPDL1, SRSF1, SRSF10, STAG2, STAT5A, STRN3, STYX, TBP, TIA1, TINF2, TMPRSS2, TNNC2, TNPO1, TOP2A, TOP2B, TRAIP, TSHB, TYMS, UBE2T, UPF3B, UQCC1, VHL, VPS4B,
XPO1, ZZZ3
